Transcription factor: OSR2 (odd-skipped related transciption factor 2)
Species: Homo sapiens
Database: ChEA3 tissue library, urinary
Content: genes co-expressed with the factor in samples of this tissue

Co-expressed genes (300):
RP11-989E6.13, RP1-4G17.5, OLR1, ABCG2, MYO18A, PSAPL1, RNF103-CHMP3, TMPOP2, TMPRSS13, MARK2, IGKV2OR2-10, PRKAG3, TFAP2C, SLC29A3, RP11-350E12.5, HNRNPUL2-BSCL2, ATP5F1AP7, CTD-2313D3.1, RP11-80H5.5, NUDT4B, NUDT4P2, MTCO1P45, GRID1, COX5BP1, STK24P1,
ATP5MC1P6, RP11-471J7.1, RP11-618P17.4, RP11-514O12.4, MISP, AC092573.2, IMMTP1, AFG3L2P1, TTC4P1, CTNNA1P1, COX6CP16, COX6CP10, ALPG, LA16C-360H6.2, YWHAEP5, RP11-438L7.3, LGMNP1, PGK1P2, ANP32AP1, VEZF1P1, HNRNPA1P46, TECRP2, CTAGE1, KB-1205A7.1, RP11-137N23.1,
POTEKP, SCDP1, RP11-524L6.2, IGBP1P3, TMIE, SERPINH1P1, ACTBP2, RP11-123M21.2, AC009263.2, HS6ST1P1, RHOT1P3, RP3-432I18.1, TMED10P1, ATP5F1BP1, RP13-75G22.1, RP11-386M24.4, CHCHD3P3, RPL34P33, AC079305.5, H4C12, AC099535.4, NDUFB9P2, PGAM1P2, KRT8P10, RP11-467L13.4,
ALDOAP1, PAX4, DPH3P1, RP11-77P16.1, RP11-286H14.4, CHCHD3P1, AC004854.5, ENSAP2, RP11-350J20.9, SNAP23P1, RP11-110J1.2, RP11-480I12.2, ANP32BP3, ACTR3P3, RP6-218J18.2, CBFA2T3, UBA52P6, ST13P18, AC079150.2, EIF3LP3, HPCA, RPS20P35, ALDOAP2, AC010095.6, RP5-1041C10.3,
SLC25A5P8, ZFYVE9P1, EIF5P1, RP11-92C4.4, GAPDHP41, PHOX2A, RP11-678D18.1, ABHD17AP4, CTB-158E9.2, AC092638.2, RP11-325P15.2, HNRNPKP1, INTS4P2, ACTBP11, RP1-146I3.1, PTMAP8, SEC14L1P1, RP11-420L9.2, ABCD1P5, RP11-396C23.3, GOT2P2, AC111200.7, PSMC1P8, RP11-795H16.2, RP11-697E2.7,
RP1-136J15.5, RP3-406A7.3, SDHDP2, UBE2HP1, HSP90AA6P, RP11-543B16.2, SDC4P, HSPA1L, RP1-144F13.4, RP11-434I12.5, RP4-791C19.1, RP11-956A19.1, RPS17P2, KRT8P24, WASF4P, RP11-759L5.2, RP11-555H23.1, SLC9A3P1, RP11-8J9.5, RP6-29D12.3, NUS1P1, VTI1BP1, PIN4P1, CTC-512J14.7, RP11-30K9.7,
ISCA1P1, RP11-829H16.2, PTMAP2, CTD-2410N18.5, GRK6P1, HNRNPA1P43, RP5-837J1.1, COX20P2, ANP32BP1, RP13-347D8.1, GABRA3, CBX3P5, RP11-229A12.2, RP11-488L18.1, BTF3L4P3, PKMP4, AC002056.3, RP11-676M6.1, HSP90AB6P, RPLP1P11, RPSAP11, NPM1P6, CBX3P4, HNRNPA3P16, PTGES,
RP11-481K9.4, UBA52P5, CNNM4, CTC-273B12.7, BRWD1P2, RP4-803A2.1, RP3-507I15.1, FABP3P2, AC010492.2, SBF1P1, EEF1B2P2, ATP6V1E1P1, RP3-486I3.4, RP11-417L14.1, PRR13P4, MTRNR2L13, PNKDP1, ATP5PFP1, CTA-714B7.4, AP000568.2, UBBP4, VDAC1P11, HMGB3P31, CYCSP29, RP11-23F23.3,
RP11-641A6.5, GTF2IP9, ATP5PBP7, PTBP1P, RPL7P5, RPL7AP66, LETM1P2, AKAP17BP, RPS4XP3, TSPY5P, BRD7P5, AC091654.7, EIF2S2P3, NDUFAF4P1, GPS2P1, RP1-182O16.1, AC016716.1, RP11-241F15.9, SRPK2P1, MRM3P2, RP11-129H15.4, RBM8B, RP11-265B8.5, AC068137.13, GSTT2B,
AC017079.3, RP11-440K22.1, RPL35P5, HNRNPA3P2, EEF1A1P7, PTMAP1, GOT2P3, RP11-490K7.1, CAP1P2, RP11-567G24.1, MTND5P10, YWHABP1, RP11-214N15.5, EIF3FP3, TREML2, LA16C-60G3.7, VTA1P2, EEF1GP3, RP11-30M20.1, RPL7P57, RP11-54O7.10, CTB-85P21.1, RP4-764D2.1, GLDCP1, VWA8P1,
RPL29P24, CTC-448F2.3, CTA-242H14.1, VDAC1P2, PTGES3P1, AC009502.1, HSPD1P8, CTB-52I2.4, HMGB1P30, AC004920.2, ABCF2P1, UBBP3, SUCLA2P3, RP11-1012A1.7, SUCLG2P2, TNPO1P3, RP11-252I13.1, WNT10A, PDIA3P1, RP11-672L10.5, RPL17P20, RPL18P13, RP11-204K16.1, RP11-85G20.2, RPL10P1,
RP11-161H23.10, HSP90AB7P, BTBD6P1, TOMM20P2, PSMC1P10, CLUHP6, HSPA8P14, EIF4A1P10, COPS5P1, RPL17P51, CYCSP42, RP11-471G13.2, CTD-2533K21.1, HNRNPH1P2, RP11-313E4.1, SLC25A5P5, IER5, HMGB1P12, NUCKS1P1, RP3-510O8.3, PTGER4, RPL24P4, RP11-804H8.5, DHX9P1, GAPDHP63
